microRNA set: REPIN1
Species: Homo sapiens
Database: miEAA, NPInter mature

microRNAs (63):
hsa-miR-10b-3p, hsa-miR-1251-5p, hsa-miR-1290, hsa-miR-1298-5p, hsa-miR-134-5p, hsa-miR-135b-5p, hsa-miR-142-3p, hsa-miR-181a-3p, hsa-miR-181b-5p, hsa-miR-181c-3p, hsa-miR-181d-5p, hsa-miR-186-3p, hsa-miR-18a-3p, hsa-miR-18b-5p, hsa-miR-1914-3p, hsa-miR-196a-3p, hsa-miR-196b-3p, hsa-miR-205-3p, hsa-miR-2117, hsa-miR-217-5p, hsa-miR-224-3p, hsa-miR-28-3p, hsa-miR-298, hsa-miR-302a-3p, hsa-miR-302b-3p,
hsa-miR-302d-3p, hsa-miR-302e, hsa-miR-3118, hsa-miR-3129-5p, hsa-miR-3132, hsa-miR-3139, hsa-miR-3153, hsa-miR-3167, hsa-miR-3173-3p, hsa-miR-3180-3p, hsa-miR-3184-5p, hsa-miR-3202, hsa-miR-330-3p, hsa-miR-372-3p, hsa-miR-373-3p, hsa-miR-375-3p, hsa-miR-379-3p, hsa-miR-423-3p, hsa-miR-4262, hsa-miR-4735-5p, hsa-miR-486-3p, hsa-miR-495-3p, hsa-miR-517-5p, hsa-miR-520a-3p, hsa-miR-520a-5p,
hsa-miR-520b-3p, hsa-miR-520c-3p, hsa-miR-520d-5p, hsa-miR-520e-3p, hsa-miR-522-3p, hsa-miR-525-3p, hsa-miR-541-3p, hsa-miR-5590-3p, hsa-miR-589-3p, hsa-miR-664a-3p, hsa-miR-708-3p, hsa-miR-876-3p, hsa-miR-942-5p
